Gene list: PMC11046693-pnas.2320938121.sapp.pdf-123-SOX6_SOX6
Species: Homo sapiens
Database: Harmonizome dataset Rummagene Transcription Factor Associations 2026
Study: PMC11046693
Set type: transcription factor
Association: gene-transcription factor associations from automated text-mining of biomedical literature
Measurement: association by text-mining

Genes (27):
- CRIPTO (cripto, EGF-CFC family member)
- GTF2A1L (general transcription factor IIA subunit 1 like)
- SP9 (Sp9 transcription factor)
- SPARCL1 (SPARC like 1)
- ST18 (ST18 C2H2C-type zinc finger transcription factor)
- STC1 (stanniocalcin 1)
- SUN3 (Sad1 and UNC84 domain containing 3)
- SYT1 (synaptotagmin 1)
- SYT2 (synaptotagmin 2)
- SYT6 (synaptotagmin 6)
- TAS1R1 (taste 1 receptor member 1)
- TDO2 (tryptophan 2,3-dioxygenase)
- TENM2 (teneurin transmembrane protein 2)
- TGFA (transforming growth factor alpha)
- THEMIS (thymocyte selection associated)
- TLR6 (toll like receptor 6)
- TMC1 (transmembrane channel like 1)
- TMEM232 (transmembrane protein 232)
- TMIE (transmembrane inner ear)
- TMTC1 (transmembrane O-mannosyltransferase targeting cadherins 1)
- TNFRSF10D (TNF receptor superfamily member 10d)
- TNR (tenascin R)
- TRDN (triadin)
- TRIB3 (tribbles pseudokinase 3)
- TRIM60 (tripartite motif containing 60)
- TRPC7 (transient receptor potential cation channel subfamily C member 7)
- TTN (titin)
